Organism: Homo sapiens
Source: miEAA, GO Annotations indirect mature

microRNAs (94):
hsa-miR-19b-2-5p, hsa-miR-4270, hsa-miR-3973, hsa-miR-765, hsa-miR-5010-3p, hsa-miR-548au-5p, hsa-miR-548o-5p, hsa-miR-365b-3p, hsa-miR-4450, hsa-miR-548ay-5p, hsa-miR-29c-3p, hsa-miR-4455, hsa-miR-548w, hsa-miR-6083, hsa-miR-6867-5p, hsa-miR-4773, hsa-miR-548j-5p, hsa-miR-548aq-5p, hsa-miR-548ab, hsa-miR-186-3p, hsa-miR-574-5p, hsa-miR-4745-5p, hsa-miR-4644, hsa-miR-188-5p, hsa-miR-4731-5p,
hsa-miR-93-5p, hsa-miR-19b-1-5p, hsa-miR-4449, hsa-miR-6729-3p, hsa-miR-7106-5p, hsa-miR-5191, hsa-miR-4662a-3p, hsa-miR-548h-5p, hsa-miR-4281, hsa-miR-6856-5p, hsa-miR-6885-3p, hsa-miR-5088-3p, hsa-miR-124-3p, hsa-miR-2113, hsa-miR-548ak, hsa-miR-548ad-5p, hsa-miR-6857-5p, hsa-miR-6754-5p, hsa-miR-5692a, hsa-miR-1321, hsa-miR-548am-5p, hsa-miR-4481, hsa-miR-6758-5p, hsa-miR-6793-3p, hsa-miR-559,
hsa-miR-6818-5p, hsa-miR-548ap-5p, hsa-miR-548i, hsa-miR-4635, hsa-miR-6506-5p, hsa-miR-7-5p, hsa-miR-1251-3p, hsa-miR-6077, hsa-miR-548as-5p, hsa-miR-2467-3p, hsa-miR-4306, hsa-miR-365a-3p, hsa-miR-548c-5p, hsa-miR-29b-3p, hsa-miR-1248, hsa-miR-4693-3p, hsa-miR-19a-5p, hsa-miR-548d-5p, hsa-miR-185-5p, hsa-miR-215-3p, hsa-miR-4441, hsa-miR-6773-3p, hsa-miR-4756-5p, hsa-miR-526b-5p, hsa-miR-548y,
hsa-miR-503-3p, hsa-miR-5589-5p, hsa-miR-619-5p, hsa-miR-6866-3p, hsa-miR-29a-3p, hsa-miR-548b-5p, hsa-miR-2052, hsa-miR-4739, hsa-miR-147a, hsa-miR-548ar-5p, hsa-miR-548bb-5p, hsa-miR-3065-3p, hsa-miR-3688-5p, hsa-miR-3688-3p, hsa-miR-548a-5p, hsa-miR-548ae-5p, hsa-miR-570-3p, hsa-miR-4784, hsa-miR-3150b-3p

microRNA set: hypoxanthine transport (GO:0035344)
